# GO0019915 lipid storage

Organism: Mus musculus
Source: miEAA, miRWalk GO mature

microRNAs (16):
mmu-miR-107-3p mmu-miR-136-5p mmu-miR-103-3p mmu-miR-297a-5p mmu-miR-340-5p mmu-miR-301b-3p mmu-miR-9-5p mmu-miR-19b-3p mmu-miR-33-5p mmu-miR-17-5p mmu-miR-346-5p mmu-miR-758-3p mmu-miR-223-3p mmu-miR-451a mmu-miR-466h-5p mmu-miR-124-3p
